negative regulation of protein transport
Rattus norvegicus, Gene Ontology annotations

Any process that stops, prevents, or reduces the frequency, rate or extent of the directed movement of a protein into, out of or within a cell, or between cells, by means of some agent such as a transporter or pore.

Identifier: GO:0051224
Synonyms: down regulation of protein transport; down-regulation of protein transport; downregulation of protein transport
Parent terms: is a negative regulation of transport; is a regulation of protein transport; is a negative regulation of protein localization; is a negative regulation of establishment of protein localization
Regulates: negatively regulates protein transport
Child terms with annotated genes: negative regulation of Golgi to plasma membrane protein transport (6); negative regulation of protein secretion (101); negative regulation of intracellular protein transport (33); negative regulation of lipoprotein transport (3); negative regulation of retrograde protein transport, ER to cytosol (9)
Aspect: biological process
Evidence codes: IEA electronic annotation; ISO sequence orthology

Genes annotated directly (3):
- Ppm1f (protein phosphatase, Mg2+/Mn2+ dependent, 1F): involved in, IEA; ISO
- Snx12 (sorting nexin 12): involved in, IEA; ISO
- Snx3 (sorting nexin 3): involved in, ISO

Further genes annotated to more specific terms (151):
Kcnb1, Rab23, Fam3d, Hdac3, Bard1, Il12a, Adtrp, Mtnr1b, Hmgcr, Erp29, Sirt4, Mir128-1, Abcc8, LOC134486712, Crhr2, Pfkl, Npff, Cd36, Cd200, Akap1, Angpt1, Cd36l1, Nmu, Pkig, Stxbp5l,
Il12b, Hdac1, Drd2, Csk, Ucp2, Ppp2ca, Rhbdf2, Oprm1, Gnaz, Bmp8a, Idua, Ghrl, Ptger3, Rab11fip3, Anxa1, Ccn3, Ube2g2, Inhbb, Chga, Fermt1, Ndufaf2, Pim3, Rangap1, Vsnl1, Mtnr1a,
Txn1, Derl3, Ptpn11, Epha5, Oxct2a, Mir146a, Neo1, Kcnj11, Cabp1, Adra2a, Pde1c, Pde3b, Rab11fip1, Rsad2, Aldh7a1, Mir30c2, Srcin1, Lypla1, Sytl4, Tbc1d1, Ufm1, Jagn1, Derl2, Uts2, Drd3,
F2r, Cyp51, Srrm3, Ptpmt1, Pkia, Erlec1, Sirt6, Map4k4, Pde8b, Ppp3ca, Nr1h3, Cdk5, Tgs1, Nmur1, Ifnb1, Nme4, Hadh, Madd, Mir199a2, Anxa5, Pde4c, Rptor, Ubac2, Nfkbia, Chp1,
Mir128-2, Ghsr, Mdfic, Foxo1, Mup4l1, Mir30c1, Psmd9, Acvr1c, Svip, Sp100, Drd4, Klf7, Apoe, Ei24, Eny2, Mir148a, Gnao1, Prkn, Sumo1, Il1b, Frmd4a, Fkbp1b, Syt4, Mir93, Mir19b2,
Rhbdf1, Hnf4a, Idh2, Fam76b, Pkdcc, Kcnq1, Yod1, Sergef, Srebf1, Os9, Nos1, Anxa13, Apod, Mir19a, Midn, Ywhae, Nf1, Ube2j1, Ywhab, Irs1, Rest, Mir19b1, Park7, Rab11fip5, Ins2,
Lyplal1
